Organism: Xenopus tropicalis
Source: Alliance of Genome Resources disease annotations
Evidence codes: IEA electronic annotation

Associated genes (1):
- stub1 (STIP1 homology and U-box containing protein 1, E3 ubiquitin protein ligase): implicated via orthology, IEA based on STUB1 (Hsa)

Disease: cerebellar ataxia type 48
An autosomal dominant cerebellar ataxia characterized by mid-adult onset of gait ataxia and/or cognitive-affective symptoms that has material basis in heterozygous mutation in the STUB1 gene on chromosome 16p13.3.
Identifier: DOID:0111746
Synonyms: SCA48; spinocerebellar ataxia 48
Parent terms: is a autosomal dominant cerebellar ataxia
